# CTTN

Organism: Homo sapiens
Source: miEAA, NPInter precursor

microRNAs (3):
- hsa-mir-6838
- hsa-mir-107
- hsa-mir-24-1
